Organism: Xenopus laevis
Source: Alliance of Genome Resources disease annotations
Evidence codes: IEA electronic annotation

Associated genes (8):
- becn1.L (beclin 1, autophagy related L homeolog): marker via orthology, IEA based on BECN1 (Hsa)
- bnip3.L (BCL2/adenovirus E1B 19kDa interacting protein 3 L homeolog): marker via orthology, IEA based on BNIP3 (Hsa)
- bnip3.S (BCL2/adenovirus E1B 19kDa interacting protein 3 S homeolog): marker via orthology, IEA based on BNIP3 (Hsa)
- hbegf.L (heparin-binding EGF-like growth factor L homeolog): implicated via orthology, IEA based on HBEGF (Hsa)
- hbegf.S (heparin-binding EGF-like growth factor S homeolog): implicated via orthology, IEA based on HBEGF (Hsa)
- parp1.L (poly(ADP-ribose) polymerase 1 L homeolog): marker via orthology, IEA based on PARP1 (Hsa)
- tnf.L (tumor necrosis factor L homeolog): marker via orthology, IEA based on TNF (Hsa)
- tnf.S (tumor necrosis factor S homeolog): marker via orthology, IEA based on TNF (Hsa)

Disease: perinatal necrotizing enterocolitis
ENTEROCOLITIS with extensive ulceration (ULCER) and NECROSIS. It is observed primarily in LOW BIRTH WEIGHT INFANT.
Identifier: DOID:8677
Synonyms: NEC; necrotizing enterocolitis; necrotizing enterocolitis in fetus or newborn; perinatal necrotising enterocolitis; pseudomembranous enterocolitis in newborn
Parent terms: is a Enterocolitis
